# response to L-glutamate

Organism: Arabidopsis thaliana
Source: Gene Ontology annotations
Aspect: biological process
Evidence codes: IDA direct assay; IEA electronic annotation; IMP mutant phenotype

Any process that results in a change in state or activity of a cell or an organism (in terms of movement, secretion, enzyme production, gene expression, etc.) as a result of an L-glutamate stimulus.

Genes annotated directly (7):
- MAPKKK9 (mitogen-activated protein kinase kinase kinase 9): involved in, IMP PMID:23574009; IEA
- MEKK1 (MAPK/ERK kinase kinase 1): acts upstream of or within, IMP PMID:23574009 | involved in, IEA
- MEKK3 (MAPK/ERK kinase kinase 3): involved in, IEA
- MKP1 (mitogen-activated protein kinase phosphatase 1): acts upstream of or within, IMP PMID:29344832
- MPK3 (mitogen-activated protein kinase 3): acts upstream of or within, IDA PMID:29344832
- MPK6 (MAP kinase 6): acts upstream of or within, IDA PMID:29344832
- WRKY19 (protein kinase family protein): involved in, IEA

Identifier: GO:1902065
Parent terms: is a response to amino acid; is a response to nitrogen compound; is a response to oxygen-containing compound
